# positive regulation of helicase activity

Organism: Homo sapiens
Source: miEAA, miRPathDB GO Biological process mature

microRNAs (2):
- hsa-miR-155-5p
- hsa-miR-324-3p
